GO term: regulation of interleukin-4-mediated signaling pathway
Species: Macaca mulatta
Database: Gene Ontology annotations
Description: Any process that modulates the frequency, rate or extent of interleukin-4-mediated signaling pathway.
Identifier: GO:1902214
Synonyms: regulation of IL-4-mediated signaling pathway; regulation of interleukin-4-mediated signalling pathway
Parent terms: is a regulation of cytokine-mediated signaling pathway
Regulates: regulates interleukin-4-mediated signaling pathway
Child terms with annotated genes: negative regulation of interleukin-4-mediated signaling pathway (1); positive regulation of interleukin-4-mediated signaling pathway (2)
Aspect: biological process
Evidence codes: IEA electronic annotation

Genes annotated directly (1):
- CD83 (CD83 molecule): involved in, IEA

Further genes annotated to more specific terms (3):
PARP14, PTPRC, CD40
